skin melanoma
Homo sapiens, Harmonizome dataset GWASdb SNP-Disease Associations

A skin cancer that has_material_basis_in melanocytes. (Human Disease Ontology, DOID_8923)

Link: http://jjwanglab.org/gwasdb/gwasdb2/gwasdb2/go_trait/DOID:8923
Set type: disease
Association: gene-disease associations by manual GWAS curation
Measurement: genetic association by data aggregation from genome-wide association and other genetic association studies

Genes (61):
- CDK10 (cyclin dependent kinase 10)
- MYH7B (myosin heavy chain 7B)
- PIGU (phosphatidylinositol glycan anchor biosynthesis class U)
- TYR (tyrosinase)
- FTO (FTO alpha-ketoglutarate dependent dioxygenase)
- NCOA6 (nuclear receptor coactivator 6)
- SPATA33 (spermatogenesis associated 33)
- DEF8 (differentially expressed in FDCP 8 homolog)
- BPIFA3 (BPI fold containing family A member 3)
- AFG3L1P (AFG3 like matrix AAA peptidase subunit 1, pseudogene)
- FLACC1 (flagellum associated containing coiled-coil domains 1)
- PLA2G6 (phospholipase A2 group VI)
- ATM (ATM serine/threonine kinase)
- MX2 (MX dynamin like GTPase 2)
- CASP8 (caspase 8)
- MTAP (methylthioadenosine phosphorylase)
- HERC2 (HECT and RLD domain containing E3 ubiquitin protein ligase 2)
- CLPTM1L (CLPTM1 like)
- DBNDD1 (dysbindin domain containing 1)
- NID1 (nidogen 1)
- CDK5RAP1 (CDK5RAP1 mitochondrial tRNA methylthiotransferase)
- PARP1 (poly(ADP-ribose) polymerase 1)
- PHF20 (PHD finger protein 20)
- SLC45A2 (solute carrier family 45 member 2)
- ANKRD11 (ankyrin repeat domain 11)
- ZNF276 (zinc finger protein 276)
- DPEP1 (dipeptidase 1)
- FANCA (FA complementation group A)
- ANXA9 (annexin A9)
- CSMD1 (CUB and Sushi multiple domains 1)
- CPNE7 (copine 7)
- RALY (RALY heterogeneous nuclear ribonucleoprotein)
- PRMT8 (protein arginine methyltransferase 8)
- COTL1 (coactosin like F-actin binding protein 1)
- TCF7L2 (transcription factor 7 like 2)
- DOCK8 (dedicator of cytokinesis 8)
- SAFB2 (scaffold attachment factor B2)
- SOX6 (SRY-box transcription factor 6)
- RPS7P5 (ribosomal protein S7 pseudogene 5)
- NTN1 (netrin 1)
- TOX2 (TOX high mobility group box family member 2)
- PPA2 (inorganic pyrophosphatase 2)
- PARD3B (par-3 family cell polarity regulator beta)
- DNAH9 (dynein axonemal heavy chain 9)
- PTPRG (protein tyrosine phosphatase receptor type G)
- ZFAT (zinc finger and AT-hook domain containing)
- ELMO1 (engulfment and cell motility 1)
- E2F1 (E2F transcription factor 1)
- ERO1A (endoplasmic reticulum oxidoreductase 1 alpha)
- ITPR3 (inositol 1,4,5-trisphosphate receptor type 3)
- TNFRSF19 (TNF receptor superfamily member 19)
- GRM7 (glutamate metabotropic receptor 7)
- KIF16B (kinesin family member 16B)
- HDAC4 (histone deacetylase 4)
- PCDH15 (protocadherin related 15)
- KCNK2 (potassium two pore domain channel subfamily K member 2)
- LST1 (leukocyte specific transcript 1)
- ALDH9A1 (aldehyde dehydrogenase 9 family member A1)
- CLEC4M (C-type lectin domain family 4 member M)
- STK4 (serine/threonine kinase 4)
- KIFC3 (kinesin family member C3)
